Gene set: DITRA ORPHA:404546
Species: Homo sapiens
Database: Enrichr library Orphanet Augmented 2021
Set type: genes associated with a disease
Resource: http://www.orphadata.org/

Genes (101):
ADGRF4, ALDH3B2, BPIFC, CALML3, CALML5, CAPNS2, CARD18, CDSN, CERS3, CLCA2, CRCT1, CRNN, CST6, DEFB103A, DEFB103B, DSG1, DSG3, FAM25A, FAM25BP, FAM25C, FAM25G, FOXN1, GJB2, GJB4, IL36B,
IL36G, IL36RN, IL38, IVL, KLK5, KLK8, KLK9, KPLCE, KPRP, KRT14, KRT16, KRT16P6, KRT5, KRT6A, KRT6B, KRT6C, KRT77, KRT78, KRTDAP, LCE1A, LCE1B, LCE1C, LCE1D, LCE1F, LCE2B,
LCE2C, LCE2D, LCE3D, LCE3E, LCE6A, LGALS7, LGALS7B, LIPK, LORICRIN, LY6D, LY6G6C, LYPD3, MUCL1, NCCRP1, NECTIN4, NEU2, OVOL1, PGLYRP3, PGLYRP4, PKP1, PLA2G2F, PLA2G4E, PNLIPRP3, RHCG, RNASE7,
RPTN, S100A7, S100A7A, SACK1C, SBSN, SCEL, SDR9C7, SERPINB12, SERPINB13, SERPINB3, SERPINB4, SERPINB7, SLC39A2, SLURP1, SPINK7, SPRR1A, SPRR1B, SPRR2A, SPRR2B, SPRR2D, SPRR2E, SPRR2G, SPRR4, TMPRSS11E, TMPRSS11F,
WFDC5
